Organism: Homo sapiens
Source: miEAA, NPInter mature

microRNAs (17):
- hsa-miR-2117
- hsa-miR-526a-5p
- hsa-miR-519a-3p
- hsa-miR-519c-3p
- hsa-miR-148a-3p
- hsa-miR-629-3p
- hsa-miR-518f-3p
- hsa-miR-519b-3p
- hsa-miR-517-5p
- hsa-miR-523-3p
- hsa-miR-324-3p
- hsa-miR-522-3p
- hsa-miR-518d-3p
- hsa-miR-148b-3p
- hsa-miR-520c-3p
- hsa-miR-152-3p
- hsa-miR-518e-3p

microRNA set: UNC45B
